# PSME1

Organism: Homo sapiens
Source: Enrichr library BioPlex 2017
Set type: proteins that physically interact with the named protein or belong to its complex
Resource: http://bioplex.hms.harvard.edu/

Genes (16):
CDK15, CTRL, CYP1A1, DDX19B, FBXO7, GJB4, GPX7, PSMA1, PSMB1, PSMB2, PSMB3, PSMB4, PSMB7, PSMB9, PSMG2, RNF26
